Organism: Homo sapiens
Source: Harmonizome dataset Pathway Commons Protein-Protein Interactions
Set type: interacting protein
Association: protein-protein associations from low-throughput or high-throughput protein-protein interaction data
Measurement: association by data aggregation

Genes (514):
ABI1 ABL1 ABL2 ABR ACAP2 ACSF2 ADRM1 AFDN AGK ANAPC7 ANKFY1 ANXA6 ANXA9 AP1S1 AP2A1 AP2A2 AP2B1 AP2M1 AP3B1 AP3D1 AP3M1 AP3S1 APPL2 ARAF ARAP3
ARCN1 ARF6 ARFGEF1 ARFGEF2 ARFRP1 ARHGAP1 ARHGAP17 ARHGAP18 ARHGAP8 ARHGEF1 ARHGEF10L ARHGEF2 ARHGEF26 ARL15 ARL2 ARL5A ARL6IP1 ARL8B ATG3 ATP6V0C ATP6V1A ATP6V1B2 ATP6V1C2 ATP6V1D ATP6V1E1
ATP6V1H ATR BAIAP2 BCAP31 BIN1 BLOC1S1 BLOC1S2 BLOC1S4 BNIP1 BUB3 C1orf116 CAB39 CAD CALCOCO2 CALM1 CALR CASK CCT6A CDC23 CDC42 CDC42BPB CDC42BPG CDC42SE2 CDIPT CDK1
CDK11A CDK5 CHEK1 CHMP6 CHP1 CIB1 CISD2 CKAP5 CLASP2 CLCN7 CLN5 CLPB CLTA COG3 COG4 COG5 COPB1 COPB2 COPE COPZ1 CPLX1 CPSF7 CSNK1D CSNK2A2 CTSA
CUX1 DCAF7 DCTN2 DGKA DGKQ DHX8 DIAPH1 DNAJA2 DNM1L DOCK1 DOCK5 DOCK9 DOP1B DTNBP1 DUSP3 DYNC1I2 DYNC1LI1 DYNC1LI2 DYNLL1 DYNLRB1 ECSIT EGFR EHD1 EHD4 ELMO3
EPB41L2 EPB41L5 EPHB2 ERBB2 ERBB3 ERBIN ERGIC1 ERGIC2 ERLIN2 EXOC1 EXOC2 EXOC3 EXOC4 EXOC5 EXOC6 EXOC7 EXOC8 EXPH5 FERMT1 FGD3 FGD4 FIG4 FLII FNBP1L GADD45GIP1
GALC GAPVD1 GBA1 GBF1 GDI2 GM2A GNA11 GNAQ GOLGA7 GOLIM4 GOLPH3 GOLPH3L GOLT1B GOPC GOSR1 GOSR2 GPRC5A GRTP1 GSK3B GTPBP1 HAUS1 HAUS3 HAX1 HGS HIP1
HIP1R HLA-B HOOK1 HOOK2 HRAS HSPA1B HTT ILK IRF9 IST1 ITGB4 ITPK1 JAK1 KHDRBS1 KIF11 KIF5B KLC1 KLC2 KLC4 KLF5 KNTC1 KRAS LAMP1 LAMP2 LAMTOR3
LANCL1 LEMD3 LIN7C LRBA LSG1 LYN MAD2L1 MAP1S MAP2K2 MAP2K3 MAP2K4 MAPK1 MAPK13 MAPK14 MAPK3 MAPK8 MAPKAPK2 MCM2 MFN2 MOB1B MON2 MOSPD2 MTCH1 MTOR MVB12A
MVP MYO6 MYOF NAAA NAGLU NAPA NAPG NCAPG NCSTN NEDD1 NEK6 NEK9 NEU1 NF1 NF2 NIBAN2 NKIRAS2 NRAS NSF NUDC OPA1 OSBP OSBPL11 OSBPL3 OSBPL8
OXSR1 PACSIN2 PCID2 PCTP PCYOX1 PDCD4 PDS5A PDS5B PDZD8 PGAM5 PHLDA2 PHLDA3 PICK1 PIK3R1 PIK3R4 PITPNA PITPNM1 PLA2G4A PLEK2 PLEKHA1 PLEKHF2 PLIN3 PMF1 PPM1B PPP1CA
PPP2R1B PPP2R2A PPT1 PRKAA1 PRKAB1 PRKAG1 PRKAR2A PRKD1 PRKD2 PRKDC PSAP PSEN1 PSPC1 PTK2 PTK2B PTP4A1 PTPN1 PTPN6 PTPN9 RAB13 RAB18 RAB1A RAB1B RAB20 RAB21
RAB25 RAB2A RAB35 RAB3GAP2 RAB43 RAB5A RAB5B RAB7A RAB8A RAB9A RABL2A RAC1 RALA RALB RALGDS RANBP1 RANGAP1 RAP1A RAP1GDS1 RAP2B RB1 RBX1 REPS1 RHEB RHOA
RHOF RHOG RHOT1 RHOT2 RIC8A RINT1 RMND1 ROCK1 RPS6KA1 RPS6KA3 RPS6KA4 RPS6KA5 RRAS RRAS2 RSU1 RUFY1 SACK1G SACM1L SCAMP1 SCAMP2 SCAMP3 SCAMP4 SCARB2 SCFD2 SCYL1
SDF4 SEC22B SEC31A SEC61A1 SEC61B SEC61G SEL1L SELENBP1 SEPTIN10 SEPTIN11 SEPTIN2 SEPTIN7 SEPTIN8 SEPTIN9 SFT2D2 SGK3 SH2D3A SH3BP1 SH3GL2 SH3GLB1 SH3GLB2 SHD SIGMAR1 SIK3 SKI
SKIL SKP1 SLC25A3 SLC25A5 SLC25A6 SLC30A9 SMAD2 SMAD3 SMAD4 SMC1A SMC3 SMC4 SMURF2 SNAP23 SNAP29 SNAPIN SNF8 SNTB2 SNW1 SNX1 SNX12 SNX13 SNX14 SNX15 SNX17
SNX2 SNX27 SNX3 SNX4 SNX5 SNX6 SNX7 SNX8 SNX9 SPC25 SQOR STAM STAM2 STARD7 STAT1 STAT3 STAT5A STAT5B STAT6 STEAP3 STK38 STK39 STOML2 STX12 STX17
STX18 STX3 STX4 STX5 STX7 STXBP2 STXBP3 SYK SYNJ2BP TAGLN2 TAOK1 TAOK3 TAP1 TAP2 TBC1D1 TBC1D10B TBC1D15 TBC1D17 TBC1D4 TBC1D9B TELO2 TGFBRAP1 TJP2 TLN1 TM9SF1
TMED1 TNFAIP8 TNK1 TRAPPC3 TRAPPC4 TRAPPC5 TRIM28 TSC1 TSG101 TTC19 TTI1 TUBGCP2 TXLNA U2AF2 UBC UNC93B1 URGCP USE1 USO1 USP9X VAC14 VAMP3 VAPA VAPB VASP
VPS11 VPS16 VPS18 VPS25 VPS26A VPS28 VPS29 VPS33A VPS33B VPS35 VPS36 VPS37B VPS39 VPS45 VPS51 VPS52 VRK1 VTA1 WASH2P WASHC4 WASHC5 WDFY1 WDFY3 WLS WRNIP1
WWP2 XPO4 XPO7 XPOT YIF1A YKT6 YWHAB YWHAE YWHAZ YY1 ZFPL1 ZFYVE9 ZW10 ZWILCH

Gene set: RIN1
Ras and Rab interactor 1.  (NCBI Entrez Gene Database, 9610)
Link: http://www.ncbi.nlm.nih.gov/gene/9610
